# Fc-gamma receptor I complex binding

Organism: Homo sapiens
Source: Gene Ontology annotations
Aspect: molecular function
Evidence codes: IDA direct assay

Binding to one or more specific sites on the Fc-gamma receptor I complex. The complex functions primarily as an activating receptor for IgG.

Genes annotated directly (3):
- FGR (FGR proto-oncogene, Src family tyrosine kinase): enables, IDA PMID:8327512
- IGHG1 (immunoglobulin heavy constant gamma 1 (G1m marker)): enables, IDA PMID:11711607
- FLNA (filamin A): enables, IDA PMID:1833070

Identifier: GO:0034988
Parent terms: is a immunoglobulin receptor binding; is a protein-containing complex binding
